Disease: nuclear type mitochondrial complex I deficiency 20
Species: Mus musculus
Database: Rat Genome Database disease ontology annotations
Description: A nuclear type mitochondrial complex I deficiency characterized by infantile onset of acute metabolic acidosis, hypertrophic cardiomyopathy, and muscle weakness associated with deficiency of mitochondrial complex I activity in muscle, liver, and fibroblasts that has material basis in homozygous or compound heterozygous mutation in the ACAD9 gene on chromosome 3q21.3.
Identifier: DOID:0112072
Synonyms: ACAD9 deficiency; ACAD9-RELATED CONDITION; ACAD9-RELATED DISORDERS; Acyl-CoA dehydrogenase 9 deficiency; deficiency of acyl-CoA dehydrogenase family, member 9; MC1DN20
Parent terms: is a autosomal recessive disease; is a nuclear type mitochondrial complex I deficiency; is a hypertrophic cardiomyopathy; is a Acidoses; is a Muscle Weakness; is a amino acid metabolic disorder
Evidence codes: IAGP association of genotype and phenotype; ISO sequence orthology

Genes annotated directly (6):
- Cplane1 (ciliogenesis and planar polarity effector 1): ISO from ClinVar PMID:20301500; ISO from ClinVar PMID:22425360; ISO from ClinVar PMID:22693042
- Pex6 (peroxisomal biogenesis factor 6): ISO from ClinVar PMID:15542397
- Cc2d2a (coiled-coil and C2 domain containing 2A): ISO from ClinVar PMID:19777577
- Cep290 (centrosomal protein 290): ISO from ClinVar PMID:16909394
- Acad9 (acyl-Coenzyme A dehydrogenase family, member 9): IAGP from MouseDO; ISO from OMIM; ISO from ClinVar PMID:16199547; 1 more
- Mybpc3 (myosin binding protein C, cardiac): ISO from ClinVar PMID:11499718
